doxorubicin transport
Sus scrofa, Gene Ontology annotations

The directed movement of a doxorubicin into, out of or within a cell, or between cells, by means of some agent such as a transporter or pore.

Identifier: GO:1900753
Synonyms: (1S,3S)-3,5,12-trihydroxy-3-(hydroxyacetyl)-10-methoxy-6,11-dioxo-1,2,3,4,6,11-hexahydrotetracen-1-yl 3-amino-2,3,6-trideoxy-alpha-L-lyxo-hexopyranoside transport
Parent terms: is a organic hydroxy compound transport; is a nitrogen compound transport; is a glycoside transport
Aspect: biological process
Evidence codes: IEA electronic annotation

Genes annotated directly (1):
- RALBP1 (ralA binding protein 1): involved in, IEA
